H3K4me3_IMR90 (part 1 of 2)
Homo sapiens, Harmonizome dataset Roadmap Epigenomics Histone Modification Site Profiles

Set type: histone modification site profile
Association: gene-histone modification site profile associations by modification of histone near gene in cell or tissue
Measurement: histone DNA-binding by ChIP-seq

Genes (6471):
A2M AACS AAGAB AAMDC AAMP AAR2 AARD AARSD1 AASDH AASDHPPT AASS ABAT ABCA3 ABCA5 ABCB4 ABCB7 ABCC5 ABCC6 ABCC6P1 ABCD2 ABCD3 ABCF2 ABCG2 ABCG4 ABHD1
ABHD11 ABHD12B ABHD14A ABHD14A-ACY1 ABHD14B ABHD17B ABHD2 ABI3 ABITRAM ABL2 ABLIM2 ABRACL ABRAXAS1 ABT1 ABTB1 ABTB2 ACAA2 ACACA ACAD10 ACAD11 ACAD9 ACADL ACADS ACADSB ACAN
ACAT2 ACBD5 ACCS ACE ACER2 ACIN1 ACO2 ACOT1 ACOT12 ACOT13 ACOT4 ACOT8 ACOX1 ACOX2 ACOX3 ACP1 ACP3 ACP7 ACRBP ACSL1 ACSM3 ACSS1 ACSS3 ACTA2 ACTC1
ACTG1 ACTN2 ACTR5 ACTR6 ACVR1 ACVR1C ACVR2A ACVR2B ACVRL1 ACYP2 ADAM11 ADAM15 ADAM17 ADAM23 ADAM9 ADAMTS12 ADAMTS14 ADAMTS19 ADAMTS20 ADAMTS3 ADAMTSL1 ADAMTSL4 ADAMTSL5 ADAP1 ADAT1
ADAT2 ADAT3 ADCK1 ADCK2 ADCK5 ADCY1 ADCY6 ADD1 ADGB ADGRB2 ADGRD2 ADGRG2 ADGRL1 ADGRL4 ADGRV1 ADH5 ADIPOR2 ADISSP ADK ADPGK ADPRH ADPRM ADRA1B ADRA1D ADRA2A
ADRA2C ADRB2 AFAP1L1 AFDN AFDN-DT AFG1L AFG2A AFG3L1P AFG3L2 AFMID AFTPH AGA AGAP11 AGBL2 AGBL3 AGBL4 AGBL5 AGFG2 AGGF1 AGK AGMAT AGO2 AGO3 AGO4 AGPAT3
AGPAT4 AGPAT5 AGPS AGTR1 AHCTF1 AHI1 AHI1-DT AHSA1 AHSA2P AIDA AIF1L AIG1 AIMP2 AIP AK1 AK7 AK8 AK9 AKAP10 AKAP11 AKAP5 AKAP7 AKAP8L AKIP1 AKR1C1
AKR1E2 AKR7A2 AKR7A3 AKT3 AKTIP ALDH1A3 ALDH1B1 ALDH3A2 ALDH4A1 ALDH5A1 ALDH6A1 ALDOA ALDOC ALG10 ALG10B ALG11 ALG12 ALG14 ALG2 ALG3 ALG6 ALG8 ALKBH1 ALKBH4 ALKBH6
ALPK1 ALPL ALS2 ALX1 ALYREF AMACR AMDHD1 AMER1 AMER2 AMIGO1 AMMECR1L AMN1 AMOT AMZ2 AMZ2P1 ANAPC1 ANAPC10 ANAPC11 ANAPC13 ANAPC15 ANAPC16 ANAPC2 ANAPC4 ANAPC7 ANGPTL4
ANK2 ANK3 ANKDD1A ANKEF1 ANKHD1 ANKHD1-EIF4EBP3 ANKMY2 ANKRA2 ANKRD10 ANKRD13D ANKRD17 ANKRD18B ANKRD18DP ANKRD20A5P ANKRD26 ANKRD27 ANKRD28 ANKRD29 ANKRD31 ANKRD34A ANKRD35 ANKRD36 ANKRD36B ANKRD39 ANKRD40
ANKRD42 ANKRD45 ANKRD46 ANKRD49 ANKRD6 ANKRD63 ANKS1A ANKS1B ANKS3 ANKZF1 ANO1 ANTKMT ANXA3 ANXA4 AOPEP AOX1 AP1AR AP1B1 AP1S2 AP1S3 AP2A1 AP3B1 AP3B2 AP3M1 AP3M2
AP3S2 AP4B1 AP4E1 AP4M1 AP5M1 AP5S1 AP5Z1 APAF1 APBA1 APBB1 APBB3 APC2 APCDD1L APEX1 APEX2 APH1B APLF APLN APLP2 APOBEC3B APOE APOL1 APOM APOO APOOL
APRT AQP11 AQP3 AQP5 ARAP2 ARC AREG AREL1 ARFGAP1 ARFGEF1 ARFGEF2 ARFGEF3 ARFIP1 ARFIP2 ARFRP1 ARHGAP1 ARHGAP11A ARHGAP12 ARHGAP18 ARHGAP22 ARHGAP24 ARHGAP26 ARHGAP45 ARHGAP5 ARHGAP6
ARHGDIG ARHGEF10 ARHGEF18 ARHGEF28 ARHGEF3 ARHGEF37 ARHGEF39 ARHGEF40 ARHGEF7 ARID2 ARID3B ARID4A ARID4B ARIH2 ARIH2OS ARK2C ARL1 ARL15 ARL16 ARL2 ARL2-SNX15 ARL2BP ARL3 ARL6 ARL6IP6
ARL8A ARMC2 ARMC3 ARMC5 ARMC6 ARMC7 ARMCX5-GPRASP2 ARMH1 ARMH4 ARNT2 ARPC1A ARPC1B ARPC4 ARPC4-TTLL3 ARPIN ARPIN-AP3S2 ARRDC1 ARRDC1-AS1 ARRDC2 ARRDC4 ARSA ARSG ARSK ART5 ARTN
ARV1 ARVCF AS3MT ASAH2B ASAP1 ASAP3 ASB13 ASB16 ASB16-AS1 ASB3 ASB7 ASB8 ASCC2 ASCC3 ASF1A ASF1B ASH1L ASH2L ASPHD1 ASPHD2 ASPNAT ASPSCR1 ASTE1 ASXL2 ASXL3
ATAD3A ATAD3B ATE1 ATF1 ATF6 ATG10 ATG12 ATG13 ATG14 ATG16L2 ATG2A ATG2B ATG3 ATG4B ATG4C ATG4D ATG7 ATG9A ATIC ATL2 ATM ATOH1 ATOSA ATOSB ATOX1
ATP1A1-AS1 ATP1A3 ATP1B2 ATP23 ATP2A3 ATP5F1C ATP5MC1 ATP5ME ATP5MK ATP5PB ATP5PD ATP5PF ATP5PO ATP6AP2 ATP6V0D1 ATP6V1C1 ATP6V1C2 ATP6V1D ATP6V1F ATP6V1H ATP8A1 ATP8A2 ATP8B1 ATP8B3 ATP8B4
ATP9A ATP9B ATPAF2 ATR ATRIP ATRNL1 ATXN1 ATXN1L ATXN7L1 ATXN7L2 AUNIP AUP1 AURKA AURKAIP1 AURKB AUTS2 AVEN AVPR1B AXDND1 AXIN1 B3GALNT1 B3GALNT2 B3GALT4 B3GALT5-AS1 B3GAT2
B3GNT2 B3GNT4 B4GALNT3 B4GALNT4 B4GALT6 B9D1 B9D2 BAALC BABAM1 BABAM2 BAD BAG1 BAG4 BAHD1 BAIAP2 BAIAP3 BANF1 BANK1 BAP1 BARX1 BARX2 BASP1 BATF2 BATF3 BBIP1
BBLN BBS1 BBS12 BBS4 BBS5 BBS9 BCAM BCAN BCAS2 BCAS3 BCAT2 BCCIP BCKDHA BCKDHB BCL11A BCL2 BCL2L10 BCL2L12 BCL9L BCLAF1 BCO1 BCO2 BCS1L BDNF-AS BEAN1
BEND5 BEND6 BEX2 BEX4 BHLHE22 BICD2 BIK BIRC2 BLM BLMH BLOC1S2 BLOC1S3 BLOC1S5 BLOC1S5-TXNDC5 BLTP2 BLTP3A BLVRA BLVRB BLZF1 BMAL1 BMAL2 BMP2K BMP3 BMP8A BMP8B
BMPR1B BMS1 BMS1P1 BMS1P4 BOC BOD1L1 BOLA3 BOLA3-DT BOP1 BORA BORCS7 BORCS7-ASMT BORCS8 BORCS8-MEF2B BPGM BPHL BPNT1 BRAP BRCA1 BRCC3 BRD3OS BRD7 BRD8 BRD9 BRF2
BRINP2 BRIX1 BRME1 BRMS1L BROX BRPF1 BRPF3 BRSK2 BSCL2 BSDC1 BSN BSN-DT BST1 BTAF1 BTBD10 BTBD19 BTBD2 BTBD6 BTBD8 BTBD9 BTC BTD BTF3L4 BTN2A2 BTN3A1
BTN3A2 BUB1 BUD13 BUD31 BYSL BZW1 BZW2 C10orf88 C11orf24 C11ORF48 C11orf65 C11orf71 C11orf91 C12orf56 C12orf60 C14orf119 C14orf39 C14orf93 C15orf40 C16orf46 C16orf86 C16orf95 C17orf100 C17orf107 C17orf67
C18ORF21 C18orf54 C19orf12 C19orf44 C19orf47 C1D C1GALT1 C1GALT1C1 C1orf115 C1orf122 C1orf159 C1orf174 C1orf220 C1orf35 C1orf52 C1orf53 C1orf56 C1orf74 C1QBP C1QTNF1 C1QTNF2 C1S C20orf96 C21orf58 C22orf23
C2CD3 C2CD4C C2CD5 C2orf15 C2orf72 C3orf52 C3orf62 C3orf70 C3orf80 C4orf36 C4orf46 C4orf51 C5orf15 C5orf22 C5orf34 C5orf46 C5orf52 C5orf63 C6orf118 C6orf52 C6orf62 C7orf57 C8orf33 C8orf48 C8orf58
C8orf82 C9orf43 C9orf78 CA11 CA13 CA2 CA5B CA7 CA8 CAAP1 CABCOCO1 CABLES2 CABP1 CABP7 CABYR CACHD1 CACNA1A CACNA1D CACNB2 CACNG4 CACTIN-AS1 CADM2 CADM4 CADPS2 CAGE1
CALCB CALCRL CALR3 CAMK1 CAMK2B CAMK4 CAMKK1 CAMKMT CAMLG CAMSAP1 CAMSAP3 CAMTA1 CAMTA2 CAND2 CAP2 CAPN10 CAPN15 CAPN2 CAPN5 CAPRIN2 CAPS2 CAPZA1 CARD10 CARD11 CARD8-AS1
CARF CARINH CARMIL1 CARMIL2 CARMIL3 CASC3 CASK CASKIN2 CASP10 CASP8AP2 CAT CATSPERE CATSPERZ CAVIN4 CBFA2T2 CBX2 CBX3 CBX6 CBX7 CBY1 CC2D1A CC2D2A CC2D2B CCDC102A CCDC102B
CCDC107 CCDC110 CCDC121 CCDC122 CCDC124 CCDC13 CCDC134 CCDC136 CCDC137 CCDC138 CCDC144BP CCDC15 CCDC150 CCDC157 CCDC160 CCDC163 CCDC167 CCDC169 CCDC169-SOHLH2 CCDC170 CCDC171 CCDC174 CCDC175 CCDC178 CCDC180
CCDC181 CCDC184 CCDC185 CCDC191 CCDC22 CCDC24 CCDC28A CCDC28B CCDC3 CCDC34 CCDC39 CCDC40 CCDC43 CCDC51 CCDC57 CCDC6 CCDC62 CCDC63 CCDC66 CCDC69 CCDC7 CCDC74A CCDC81 CCDC82 CCDC83
CCDC85A CCDC85B CCDC87 CCDC88C CCDC92 CCDC93 CCDC97 CCL2 CCNA1 CCNB2 CCNE1 CCNE2 CCNF CCNI2 CCNJL CCNL2 CCNO CCNP CCNQ CCNT2 CCPG1 CCRL2 CCS CCSER1 CCT2
CCT5 CCT6A CCT6A2P CCT7 CCZ1B CD109 CD164 CD24 CD274 CD2BP2 CD320 CD40 CD58 CD8A CD9 CD99L2 CD99P1 CDADC1 CDC123 CDC14A CDC20B CDC23 CDC26 CDC27 CDC37
CDC37L1 CDC40 CDC42BPB CDC42EP5 CDC42SE1 CDC42SE2 CDC6 CDCA4 CDCA5 CDH11 CDH15 CDH18 CDH24 CDHR1 CDIN1 CDIPT CDK10 CDK11A CDK11B CDK18 CDK19 CDK20 CDK2AP2 CDK5R1 CDK5R2
CDK5RAP1 CDK5RAP3 CDK8 CDK9 CDKL2 CDKL3 CDKL5 CDKN2A CDKN2AIP CDKN2B-AS1 CDKN3 CDNF CDO1 CDPF1 CDT1 CDYL2 CEBPA CEBPZ CELF5 CELF6 CELSR2 CELSR3 CENATAC CEND1 CENPA
CENPBD1P CENPC CENPE CENPH CENPK CENPL CENPN CENPO CENPP CENPQ CENPT CENPW CEP104 CEP126 CEP131 CEP135 CEP152 CEP162 CEP19 CEP192 CEP250 CEP290 CEP295 CEP41 CEP43
CEP44 CEP57 CEP63 CEP68 CEP70 CEP72 CEP76 CEP78 CEP83 CEP89 CEP97 CERCAM CERKL CERS1 CERS6 CES2 CETN3 CFAP119 CFAP144 CFAP161 CFAP206 CFAP20DC CFAP210 CFAP221 CFAP251
CFAP263 CFAP298 CFAP299 CFAP300 CFAP410 CFAP43 CFAP44 CFAP46 CFAP53 CFAP58 CFAP61 CFAP65 CFAP68 CFAP69 CFAP70 CFAP77 CFAP90 CFAP91 CFAP92 CFDP1 CFH CFTR CGN CGNL1 CH25H
CHAC2 CHAD CHAF1B CHCHD1 CHCHD10 CHCHD2 CHCHD3 CHCHD5 CHCHD6 CHCHD7 CHD5 CHD6 CHD8 CHDH CHERP CHFR CHGB CHIC1 CHKB CHKB-CPT1B CHLSN CHMP1A CHMP2B CHMP4C CHMP5
CHN1 CHPT1 CHRAC1 CHRDL1 CHRDL2 CHRNA5 CHRNA7 CHST1 CHST12 CHST13 CHST6 CHSY3 CHTF18 CHTF8 CHUK CIAO1 CIAO2B CIAPIN1 CIART CIB1 CIB2 CIBAR1 CIBAR1-DT CIDECP1 CILP2
CIMAP3 CIMIP5 CIMIP6 CINP CIP2A CIPC CIRSR CISD2 CIT CITED1 CIZ1 CKAP5 CKS1B CLASP1 CLBA1 CLCC1 CLCN4 CLCN6 CLCN7 CLDN23 CLDN3 CLEC2L CLGN CLIP1 CLIP3
CLMB CLMN CLOCK CLP1 CLPB CLPSL2 CLPTM1L CLSTN2 CLSTN3 CLUH CLUHP3 CLVS2 CLXN CLYBL CMC1 CMC4 CMIP CMPK1 CMPK2 CMSS1 CMTM4 CMTM8 CMTR1 CMYA5 CNIH3
CNKSR2 CNN3 CNNM3 CNOT10 CNOT3 CNOT6L CNOT9 CNP CNPY4 CNR1 CNST CNTFR CNTN1 CNTN5 CNTNAP2 CNTNAP3 COA1 COA4 COA5 COA6 COBLL1 COCH COG1 COG7 COG8
COL11A1 COL14A1 COL21A1 COL23A1 COL24A1 COL25A1 COL27A1 COL4A1 COL4A2 COL4A3 COL4A4 COL5A3 COL7A1 COL8A1 COL9A3 COLEC10 COMMD1 COMMD10 COMMD2 COMMD3 COMMD3-BMI1 COMMD4 COMMD8 COMMD9 COMT
COPB1 COPB2 COPE COPG1 COPG2 COPS2 COPS7A COPZ1 COQ2 COQ3 COQ4 COQ5 COQ6 COQ8A COQ8B COQ9 CORO1A CORO2A CORO2B COX10 COX11 COX14 COX15 COX16 COX4I1
COX5A COX5B COX7A2 COXFA4 COXFA4L3 CPAMD8 CPE CPEB1 CPEB3 CPLANE1 CPLANE2 CPLX1 CPNE2 CPNE7 CPPED1 CPQ CPSF2 CPSF3 CPSF4 CPSF7 CPT1C CPTP CPXM1 CR1L CRABP2
CRACDL CRACR2A CRADD CRAT CREB3L4 CREBL2 CREG1 CREG2 CRELD1 CRELD2 CRIP3 CRIPT CRISPLD1 CRLF1 CRMP1 CRPPA CRYBG1 CRYL1 CRYZ CSAD CSGALNACT1 CSGALNACT2 CSNK1G1 CSNK1G3 CSRNP3
CSTF1 CSTF2 CSTPP1 CTDP1 CTDSPL CTDSPL2 CTH CTNNBIP1 CTNNBL1 CTNS CTR9 CTSD CTSF CTSH CTSV CTSZ CTU2 CTXN2 CUL4A CUTC CWC15 CWC22 CWC27 CWF19L1 CWF19L2
CX3CL1 CXADR CXCL1 CXCL14 CXCL16 CXCL2 CXCL3 CXCL5 CXCL6 CXCR4 CXorf58 CXXC4 CYB561 CYB561A3 CYB561D2 CYB5A CYB5B CYB5D1 CYB5D2 CYB5R1 CYB5R2 CYBA CYC1 CYCS CYFIP1
CYFIP2 CYGB CYLD CYP27A1 CYP2J2 CYP2S1 CYP39A1 CYP4V2 CYP7B1 CYRIB CYS1 CYTH1 CYYR1 CZIB DAAM2 DAB2IP DACH2 DACT3 DAD1 DAGLA DAGLB DAP DAP3 DAPK2 DAPK3
DARS2 DAW1 DBF4B DBNDD1 DBT DBX2 DCAF1 DCAF11 DCAF15 DCAF17 DCAF6 DCAKD DCDC1 DCHS1 DCHS2 DCK DCLK1 DCLRE1B DCPH1 DCTD DCTN3 DCTN5 DCTN6 DCUN1D2 DCUN1D3
DCUN1D4 DDB1 DDHD2 DDI2 DDIT4L DDO DDOST DDX10 DDX11 DDX11L2 DDX12P DDX19A DDX23 DDX31 DDX42 DDX46 DDX49 DDX5 DDX50 DDX51 DDX52 DDX54 DDX55 DDX59 DDX6
DDX60 DDX60L DEAF1 DECR1 DECR2 DEDD DEGS2 DELE1 DEMA1 DENND11 DENND2B DENND2C DENND6B DENR DEPDC1B DEPDC5 DERA DERL2 DERL3 DESI1 DET1 DFFB DGAT1 DGAT2 DGCR5
DGCR6 DGCR6L DGKE DGKI DGKZ DGUOK DHCR7 DHDDS DHDH DHFR DHFR2 DHODH DHPS DHRS1 DHRS12 DHRS3 DHRS4 DHRS4L1 DHRS4L2 DHRS7 DHRS7B DHX29 DHX30 DHX34 DHX35
DHX38 DHX40 DHX57 DIAPH3 DICER1 DIDO1 DIP2A DIP2C DIPK1A DIPK1B DIRAS1 DIRAS2 DIRAS3 DIS3 DIS3L2 DISC1 DISP1 DISP2 DISP3 DIXDC1 DKK2 DLC1 DLD DLEU2 DLG4
DLG5 DLL1 DLX2 DLX5 DLX6 DMAC2L DMAP1 DMC1 DMXL1 DNAAF10 DNAAF11 DNAAF3 DNAAF4-CCPG1 DNAAF8 DNAAF9 DNAH10 DNAH11 DNAH12 DNAH14 DNAH3 DNAH6 DNAH7 DNAH8 DNAI3 DNAI4
DNAJA1 DNAJA2 DNAJB5 DNAJB9 DNAJC10 DNAJC12 DNAJC17 DNAJC18 DNAJC19 DNAJC22 DNAJC24 DNAJC27 DNAJC27-AS1 DNAJC28 DNAJC3 DNAJC30 DNAJC6 DNAL1 DNAL4 DNASE1L1 DNER DNLZ DNM1P46 DNM3 DNPEP
DNPH1 DNTTIP2 DOCK3 DOCK5 DOCK6 DOCK7 DOCK8 DOK1 DOK4 DOK7 DOLK DOLPP1 DPCD DPH2 DPH3 DPH5 DPH6 DPM1 DPP9 DPY19L2 DPY19L2P2 DPY19L2P4 DPY19L3 DPY19L4 DPY30
DPYS DPYSL2 DRAM2 DRC1 DRC11 DRC2 DRC3 DRC5 DRC9 DRD1 DRD4 DRG1 DRG2 DROSHA DRP2 DSCC1 DSG2 DSN1 DSP DTL DTNB DTWD2 DTX2 DTX3 DTX3L
DTYMK DUS1L DUS2 DUS4L DUSP16 DUSP18 DUSP19 DUSP2 DUSP23 DUSP26 DUSP3 DUSP4 DUSP6 DUSP8 DUT DXO DYDC1 DYDC2 DYNC1I1 DYNC2H1 DYNC2I1 DYNC2I2 DYNLRB1 DYNLRB2 DYNLT2
DYNLT3 DYNLT5 DYRK3 DYSF DZANK1 DZIP3 E2F2 E2F5 E2F6 E2F7 EAF2 EARS2 EBAG9 EBF1 EBF2 EBF3 EBF4 EBP ECD ECH1 ECHDC1 ECHDC3 ECM2 ECRG4 EDA
EDC3 EDEM2 EDEM3 EDF1 EDRF1 EEF1A2 EEF1AKMT2 EEF1AKMT3 EEF1B2 EEF1D EEF1DP3 EEF1G EEF2 EEF2KMT EEFSEC EEIG1 EEIG2 EFCAB10 EFCAB12 EFCAB13 EFCAB6 EFCAB7 EFHC1 EFHC2 EFHD1
EFL1 EFNA1 EFNA2 EFNA4 EFNB3 EFS EFTUD2 EGF EGFEM1P EGFL6 EGFLAM EGLN2 EGR3 EGR4 EHHADH EHMT1 EID3 EIF1 EIF1AD EIF2AK2 EIF2B1 EIF2B5 EIF2S3 EIF3B EIF3CL
EIF3D EIF3G EIF3I EIF3J EIF3K EIF3L EIF4A3 EIF4B EIF4E1B EIF4E2 EIF4ENIF1 EIF5 EIF6 ELAC1 ELAC2 ELAPOR2 ELAVL1 ELAVL2 ELL3 ELMO2 ELMOD1 ELMOD3 ELOB ELOF1 ELOVL1
ELOVL3 ELP1 ELP2 ELP3 ELP4 ELP5 EMB EMBP1 EMC2 EMC3 EMC4 EMC7 EMC8 EMG1 EMID1 EMILIN2 EML1 EML2 EML5 EMSY ENDOD1 ENDOV ENGASE ENHO ENKD1
ENO4 ENOX1 ENPEP ENPP1 ENPP2 ENPP4 ENSA ENTPD3 ENTPD5 ENTPD6 ENTPD8 ENTR1 ENTREP2 EOGT EPB41L4A EPB41L4B EPB41L5 EPC2 EPCAM EPG5 EPHA3 EPHA4 EPHA5 EPHA7 EPHB6
EPHX2 EPHX4 EPM2A EPOP EPSTI1 ERAL1 ERAP1 ERBB2 ERBB3 ERC1 ERC2 ERCC1 ERCC2 ERCC3 ERCC5 ERCC6 ERCC6L ERCC6L2-AS1 ERCC8 EREG ERG28 ERGIC3 ERI3 ERICH1 ERICH3
ERICH6 ERLEC1 ERLIN1 ERMAP ERMARD ERMP1 ERN1 ERP29 ERP44 ERVMER34-1 ESD ESF1 ESM1 ESPL1 ESR2 ESS2 ESYT3 ETAA1 ETF1 ETFDH ETNK2 ETNPPL ETV5 ETV7 EVA1C
EVI5L EXD2 EXD3 EXO1 EXO5 EXOC2 EXOC3 EXOC3-AS1 EXOC4 EXOC5 EXOC7 EXOG EXOSC1 EXOSC10 EXOSC3 EXOSC4 EXOSC7 EXOSC9 EXPH5 EXTL1 EYA1 EYA3 EZH1 F10 FA2H
FAAH FAAP100 FADS2 FAF2 FAHD1 FAHD2A FAHD2B FAIM FAIM2 FAM110A FAM111B FAM114A2 FAM117A FAM117B FAM120A2P FAM120B FAM124A FAM131B FAM131C FAM133A FAM135A FAM13B FAM149A FAM149B1 FAM151B
FAM156A FAM161A FAM161B FAM162A FAM167A FAM168A FAM168B FAM171A1 FAM174B FAM181B FAM184B FAM201A FAM204A FAM20A FAM216A FAM217B FAM220A FAM222A FAM229B FAM234B FAM241A FAM241B FAM24B FAM24B-CUZD1 FAM32A
FAM3A FAM47E-STBD1 FAM50B FAM53A FAM66B FAM66D FAM66E FAM76A FAM78B FAM81A FAM86B1 FAM86C1P FAM86C2P FAM86DP FAM86EP FAM86FP FAM86HP FAM89A FAM90A1 FAM91A1 FAN1 FANCA FANCB FANCD2 FANCF
FANCI FANCL FANK1 FAR1 FARP2 FARS2 FARSB FASN FASTKD2 FASTKD3 FASTKD4 FAT4 FAXC FBF1 FBLL1 FBLN2 FBLN7 FBRSL1 FBXL18 FBXL19-AS1 FBXL6 FBXL9P FBXO17 FBXO2 FBXO22
FBXO25 FBXO3 FBXO30 FBXO38 FBXO4 FBXO43 FBXO45 FBXO48 FBXO7 FBXW11 FBXW2 FBXW8 FBXW9 FCF1 FCHO1 FCHO2 FCHSD1 FCSK FDPS FDX2 FDXACB1 FDXR FEM1A FEN1 FER1L5
FERRY3 FFAR4 FGD3 FGF14-IT1 FGF18 FGF19 FGF22 FGFR1OP2 FGFR4 FGGY FHAD1 FHIP1A FHIP1B FHIT FHOD1 FHOD3 FIBCD1 FIG4 FIGNL1 FILIP1 FIRRM FKBP10 FKBPL FKRP FKTN
FLCN FLJ22184 FLJ30679 FLJ36777 FLJ37035 FLT3 FLT4 FLVCR1 FLVCR1-DT FLVCR2 FLYWCH2 FMC1 FMNL1 FMO2 FMO5 FN3K FNBP1L FNDC1 FNDC4 FNIP2 FNTB FOS FOXA1 FOXJ1 FOXM1
FOXO4 FOXP2 FOXQ1 FOXRED2 FPGT FPGT-TNNI3K FRA10AC1 FRAS1 FRG1 FRG1BP FRK FRMD3 FRMD4B FRMPD1 FRMPD4 FRRS1L FRS3 FRZB FSAF1 FSD1 FSIP2 FTCDNL1 FTSJ3 FUBP3 FUCA1
FXR2 FXYD1 FXYD5 FXYD7 FYCO1 FYRD1 FZD3 FZD5 FZD9 G0S2 GAA GAB1 GAB2 GAB3 GABPA GABRA2 GABRE GADD45G GADL1 GAL GALE GALK2 GALNS GALNT10 GALNT11
GALNT12 GALNT3 GALNT4 GALNT6 GALNT7 GALNTL6 GAN GAPVD1 GAREM2 GARIN5A GART GAS1 GAS2L1 GAS5 GATA3 GATAD2A GATAD2B GATB GATC GATD1 GATD3 GBGT1 GBP1P1 GBP4 GBX1
GCA GCC2 GCOM1 GCSH GDAP1 GDF1 GDF10 GDF7 GDPD5 GEMIN4 GEMIN6 GEMIN8 GEN1 GFM1 GFM2 GFOD2 GFOD3P GFPT2 GFRA3 GFUS GGA1 GGACT GGH GGPS1 GHR
GID4 GIMAP2 GIN1 GINM1 GINS1 GINS2 GINS3 GINS4 GIPC1 GIPC2 GIPC3 GIPR GJA3 GJB2 GJC3 GKAP1 GLA GLB1L2 GLB1L3 GLDC GLE1 GLI4 GLIPR1L1 GLIPR1L2 GLMN
GLMP GLOD4 GLRB GLS2 GLT8D1 GLTP GLYCTK GM2A GMEB1 GMEB2 GMNC GMPPA GMPPB GMPR2 GNA14 GNAI3 GNAO1 GNAQ GNAS GNAZ GNE GNG7 GNL2 GNL3L GNMT
GNPAT GNPDA1 GNPTAB GNPTG GNRHR2 GNS GOLGA1 GOLGA2 GOLGA7 GOLGA8A GOLGA8B GOLGB1 GOLM2 GOLPH3L GOLT1A GOLT1B GON7 GORAB GORASP1 GOSR1 GOSR2 GOT1 GPALPP1 GPAM GPAT3
GPAT4 GPATCH11 GPATCH2 GPATCH3 GPATCH4 GPBP1L1 GPC2 GPC4 GPD1L GPHRB GPKOW GPM6B GPN1 GPN3 GPR137B GPR150 GPR155 GPR161 GPR162 GPR27 GPR39 GPR63 GPR68 GPR75 GPR75-ASB3
GPR83 GPRASP1 GPRIN1 GPRIN3 GPS1 GPS2 GPX3 GPX7 GRAMD1C GRAMD2A GRB2 GREB1L GRHL1 GRIA1 GRIA2 GRID1 GRIN2C GRIPAP1 GRK3 GRK6 GRM2 GRPEL1 GRPEL2 GRTP1 GSDMD
GSG1L GSK3A GSS GSTCD GSTM2 GSTM5 GSTO2 GSTT2B GTF2B GTF2E1 GTF2F1 GTF2F2 GTF2H1 GTF2H2 GTF2H2B GTF2H2C GTF2H2C_2 GTF2H3 GTF2H5 GTF2IRD2 GTF2IRD2B GTF3C2 GTF3C3 GTF3C4 GTPBP10
GTPBP3 GTSE1 GTSE1-DT GUCD1 GUCY1A2 GUCY1B1 GUF1 GUSBP1 GUSBP2 GUSBP4 GUSBP5 GXYLT2 GYS1 H2AC11 H2AC14 H2AC15 H2AC17 H2AC19 H2AC20 H2AC8 H2AZ1 H2BC11 H2BC14 H2BC17 H2BC18
H2BC21 H2BC26 H2BC5 H2BC6 H2BC8 H2BC9 H3C11 H3C6 H4C14 H4C15 H4C3 H4C8 HAAO HACD1 HACD2 HACD4 HACL1 HADHA HADHB HAGH HAP1 HAPLN3 HAR1B HARBI1 HARS1
HARS2 HAS3 HASPIN HAUS2 HAUS5 HAUS6 HBEGF HBP1 HBS1L HCCS HCFC1 HCG11 HCG25 HCN2 HCRTR1 HDAC1 HDAC11 HDAC3 HDAC4 HDAC6 HDAC9 HDGFL3 HDHD2 HDHD5-AS1 HDX
HEATR3 HEATR5B HEATR6 HEBP1 HEBP2 HECTD2 HECTD3 HELB HELLS HELQ HELZ HELZ2 HEMK2 HENMT1 HERC1 HERC2 HERC2P2 HERC3 HERC5 HERC6 HES1 HES4 HES6 HEXA HEXA-AS1
HEXD HEYL HFM1 HGS HHIPL1 HIBADH HIC2 HIGD1A HIGD2A HIGD2B HILPDA HINFP HINT2 HIP1 HIRA HIRIP3 HLA-L HLCS HLF HMBOX1 HMCES HMCN1 HMG20B HMGCL HMGCLL1
HMGCR HMGCS1 HMGN2 HMGN4 HMMR HMSD HMX3 HNMT HNRNPA1L2 HNRNPA2B1 HNRNPD HNRNPH2 HNRNPUL2 HNRNPUL2-BSCL2 HOATZ HOMER2 HOMEZ HOTTIP HOXA9 HOXB13 HOXC9 HOXD1 HOXD9 HP1BP3 HPCAL4
HPDL HPRT1 HPS3 HPS4 HPS5 HPSE HRH1 HRH3 HRK HS1BP3 HS2ST1 HS6ST3 HSCB HSD11B2 HSD17B12 HSD17B14 HSD17B6 HSD17B7 HSD17B7P2 HSD3B7 HSD52 HSF1 HSPA12A HSPA12B HSPA13
HSPA14 HSPA4 HSPA4L HSPA6 HSPB2 HSPB2-C11orf52 HSPB6 HSPD1 HTATSF1 HTR1D HTR1E HTR2A HTR7 HTR7P1 HTRA2 HTRA3 HTT HYAL3 HYCC2 HYI HYKK IAH1 IBTK ICA1L ICAM1
ICE1 ICE2 ICOSLG IDH3A IDH3B IDH3G IDI1 IDNK IDUA IFI27L2 IFI30 IFI44 IFI44L IFI6 IFIH1 IFIT1 IFIT2 IFIT3 IFNAR1 IFNLR1 IFT122 IFT172 IFT20 IFT22 IFT25
IFT27 IFT38 IFT52 IFT54 IFT56 IFT70A IFT70B IFT74 IFT81 IFT88 IFTAP IGDCC3 IGF1R IGFBP6 IGFBPL1 IGHMBP2 IGSF3 IGSF9 IGSF9B IK IKBIP IKBKB IKBKG IKZF3 IKZF5
IL10RA IL10RB IL12RB1 IL13RA1 IL17D IL1RAPL1 IL20RA IL22RA1 IL4I1 IL5RA ILDR2 ILF2 ILF3 IMMP1L IMP4 IMPA1 IMPACT IMPDH1 INA INAFM1 INAVA ING2 ING3 ING4 ING5
INGX INHBB INIP INKA1 INKA2 INO80 INO80B INO80B-WBP1 INO80E INPP4B INPP5A INPP5F INPP5J INPP5K INSIG1 INSR INSYN2A INTS10 INTS11 INTS12 INTS13 INTS14 INTS15 INTS3 INTS4
INTS6 INTS7 INVS IP6K1 IPMK IPO9 IPPK IQCB1 IQCH IQGAP2 IQSEC1 IQSEC3 IQUB IRAK1 IRAK1BP1 IRAK3 IRAK4 IREB2 IRF2BP1 IRF5 IRF6 IRF8 IRGQ IRS4 IRX2-DT
IRX3 IRX4 ISG20 ISG20L2 ISL1 ISM2 ISOC1 ISOC2 IST1 ISY1 ISY1-RAB43 ITFG1 ITFG2 ITGA2 ITGA8 ITGA9 ITGB1BP1 ITGB3BP ITGB4 ITGB5 ITGB8 ITPK1 ITPKA ITPKC ITPR1
ITPR2 ITPR3 ITSN1 IWS1 IZUMO1 JADE2 JAGN1 JAK2 JAK3 JAKMIP1 JAM2 JMJD1C JMJD4 JMJD6 JMJD7 JMJD7-PLA2G4B JOSD2 JPH1 JPH2 JPH3 JPT2 JRKL JUNB KANK1 KANK3
KAT2B KATNAL2 KATNB1 KAZALD1 KBTBD11 KBTBD3 KBTBD4 KBTBD7 KBTBD8 KCMF1 KCNA3 KCNAB2 KCNAB3 KCNC4 KCND1 KCNE3 KCNF1 KCNG3 KCNH1 KCNH4 KCNH6 KCNIP4 KCNJ10 KCNJ11 KCNJ12
KCNJ2 KCNJ4 KCNJ6 KCNK10 KCNK15 KCNK3 KCNK5 KCNMA1 KCNMB2 KCNMB4 KCNN2 KCNQ4 KCNQ5 KCNS1 KCNS2 KCNS3 KCNT1 KCNT2 KCTD12 KCTD13 KCTD14 KCTD15 KCTD19 KCTD2 KCTD6
KCTD7 KCTD8 KCTD9 KDF1 KDM1B KDM4A KDM8 KDR KDSR KGD4 KHDC4 KHDRBS3 KHK KHSRP KIAA0040 KIAA0232 KIAA0319 KIAA0319L KIAA0408 KIAA0513 KIAA0753 KIAA0825 KIAA0930 KIAA1143 KIAA1328
KIAA1549 KIAA1586 KIAA1614 KIAA1958 KICS2 KIF11 KIF13B KIF14 KIF15 KIF17 KIF18B KIF20A KIF20B KIF21A KIF21B KIF23 KIF24 KIF26B KIF27 KIF3B KIF4A KIF6 KIF9 KIFAP3 KIN
KIRREL2 KIZ KL KLC4 KLF10 KLF11 KLF12 KLF13 KLF14 KLF4 KLHDC1 KLHDC3 KLHDC4 KLHDC9 KLHL12 KLHL18 KLHL2 KLHL20 KLHL22 KLHL23 KLHL26 KLHL27 KLHL32 KLHL35 KLHL4
KMO KMT2A KMT5A KMT5B KNOP1 KPNA4 KPNB1 KPTN KRABD1 KRABD3 KRABD4 KRAS KREMEN1 KREMEN2 KRR1 KRT10-AS1 KRTCAP2 KTN1 KTN1-AS1 KXD1 KY KYAT1 KYAT3 KYNU L2HGDH
L3MBTL1 L3MBTL4 LACC1 LAMA2 LAMA3 LAMA5 LAMB2 LAMC3 LAMTOR3 LAMTOR4 LANCL1 LARGE1 LARS1 LARS2 LAS1L LBX2 LCA5 LCMT1 LCORL LDAH LDHC LDHD LDLRAD3 LDOC1 LENG1
LEO1 LEPROTL1 LETM1 LETM2 LETMD1 LGALS8-AS1 LGALSL LGI2 LGI3 LGR5 LGR6 LHFPL1 LHFPL3 LHFPL5 LHX2 LHX4 LHX6 LIAT1 LIG1 LIG3 LIG4 LIMA1 LIMD2 LIN52 LIN7B
LIN7C LIN9 LINC00092 LINC00115 LINC00235 LINC00240 LINC00339 LINC00466 LINC00467 LINC00471 LINC00574 LINC00612 LINC00652 LINC00685 LINC01600 LINC02716 LINC02872 LINC02913 LINC03042 LINGO3 LINS1 LIPT1 LIPT2 LLGL2 LLPH
LMAN2L LMBR1 LMF1 LMF2 LMNTD1 LMNTD2 LMTK1 LNPEP LNPK LOC100128398 LOC100129518 LOC100130093 LOC100130451 LOC100130950 LOC100130987 LOC100130992 LOC100131347 LOC100131655 LOC100132111 LOC100132352 LOC100132356 LOC100134868 LOC100268168 LOC100270746 LOC100272217
LOC100287015 LOC100287846 LOC100287944 LOC100288069 LOC100288181 LOC100288842 LOC100288974 LOC100289361 LOC100289495 LOC100289511 LOC100289561 LOC100294362 LOC100379224 LOC100499484 LOC100505622 LOC100505715 LOC100506023 LOC100506083 LOC100507053 LOC100507462 LOC100507501 LOC100507564 LOC100630923 LOC148413 LOC148709
LOC150776 LOC152225 LOC154761 LOC155060 LOC220729 LOC257396 LOC283194 LOC283299 LOC283335 LOC283683 LOC283856 LOC283922 LOC284023 LOC284648 LOC284798 LOC285074 LOC285484 LOC285626 LOC286059 LOC286189 LOC339529 LOC339803 LOC339874 LOC344967 LOC375196
LOC389705 LOC389765 LOC392232 LOC399815 LOC400940 LOC401052 LOC439994 LOC441242 LOC441601 LOC554206 LOC642852 LOC643201 LOC643387 LOC643733 LOC643923 LOC644145 LOC644554 LOC644656 LOC645166 LOC646762 LOC646999 LOC647323 LOC648987 LOC652276 LOC653653
LOC728024 LOC728084 LOC728323 LOC728613 LOC728730 LOC728743 LOC728752 LOC728819 LOC730102 LOC93622 LONRF3 LOXL1 LOXL3 LOXL4 LPAR2 LPAR3 LPAR4 LPCAT3 LPCAT4 LPIN3 LPP-AS2 LRBA LRCH1 LRFN2 LRFN3
LRFN5 LRGUK LRIF1 LRIG2 LRP3 LRRC1 LRRC23 LRRC24 LRRC34 LRRC36 LRRC40 LRRC42 LRRC46 LRRC47 LRRC49 LRRC57 LRRC58 LRRC71 LRRC75A LRRC75B LRRC8A LRRC8B LRRC8C LRRC8E LRRFIP1
LRRIQ1 LRRIQ3 LRRK1 LRRK2 LRRTM1 LRTOMT LRWD1 LSG1 LSM1 LSM10 LSM3 LSM7 LSS LTAP1 LTBR LTO1 LTV1 LUZP2 LVRN LY6E LY6E-DT LY6S-AS1 LYAR LYPD6 LYPD6B
LYRM1 LYRM2 LYRM4 LYRM9 LYSET LYSMD1 LYSMD2 LYSMD3 LYST LZTFL1 M6PR MACF1 MACROD1 MACROD2 MAD2L1 MAEA MAFA MAFB MAFG MAFG-AS1 MAGED4 MAGED4B MAGEF1 MAGEL2 MAGI3
MAGOH MAK MAK16 MAL2 MALT1 MAN1B1 MAN1C1 MAN2B2 MAN2C1 MANBA MANBAL MANEA MANEAL MANF MANSC1 MAP1LC3C MAP2 MAP2K5 MAP2K6 MAP2K7 MAP3K10 MAP3K11 MAP3K13 MAP3K15 MAP3K3
MAP3K4 MAP3K9 MAP4K2 MAP4K3 MAP6 MAP6D1 MAP7D2 MAP9 MAPK11 MAPK13 MAPK3 MAPK4 MAPK8IP1 MAPK8IP3 MAPK9 MAPKAP1 MAPKAPK3 MAPRE1 MAPRE3 MAPT MARCHF1 MARCHF2 MARCHF4 MARCHF5 MARCHF6
MARK1 MARK2P9 MARVELD2 MAST3 MAST4 MASTL MATCAP1 MATN2 MATN3 MATR3 MAU2 MAVS MAX MAZ MBD4 MBOAT1 MBTD1 MBTPS1 MC4R MCC MCCC1 MCCC2 MCEE MCF2L MCF2L2
MCFD2 MCM10 MCM2 MCM3 MCM4 MCM5 MCM8 MCMBP MCMDC2 MCOLN3 MCPH1 MCRIP1 MCRS1 MCTP1 MCTS2 MCUR1 MDFI MDGA2 MDH1 MDH1B MDH2 MDP1 ME2 MEA1 MEAF6
MEAK7 MED11 MED13L MED14 MED16 MED18 MED19 MED20 MED23 MED26 MED28 MED29 MED31 MED6 MED7 MED8 MEF2A MEGF10 MEGF11 MEGF6 MEGF8 MEIOB MEIOC MELTF MELTF-AS1
MEOX2 MERTK MESP1 MESP2 METAP1D METTL1 METTL13 METTL14 METTL15 METTL16 METTL17 METTL18 METTL21A METTL23 METTL24 METTL25 METTL26 METTL27 METTL2A METTL2B METTL3 METTL4 MEX3A MFAP3 MFN1
MFSD1 MFSD12 MFSD2B MFSD6 MGAT1 MGAT2 MGAT4A MGAT5B MGC16275 MGC45800 MGMT MIA3 MIAT MIB2 MICAL1 MICAL3 MICALL2 MICOS10 MICOS10-NBL1 MICU2 MID1IP1 MIEF1 MIEN1 MIER1 MIF4GD
MIGA1 MIMS1 MINAR1 MINDY4 MIPOL1 MIR10A MIR1181 MIR1204 MIR1234 MIR1258 MIR1282 MIR1292 MIR132 MIR1470 MIR152 MIR1539 MIR15B MIR210 MIR2682 MIR2861 MIR301A MIR30B MIR30D MIR3150A MIR3150B
MIR3153 MIR3154 MIR3175 MIR3178 MIR3184 MIR320A MIR34B MIR3621 MIR3655 MIR3665 MIR3936HG MIR3960 MIR3973 MIR423 MIR4322 MIR4449 MIR4479 MIR4492 MIR4497 MIR4505 MIR4519 MIR4634 MIR4645 MIR4651 MIR4665
MIR4674 MIR4687 MIR4710 MIR4738 MIR4741 MIR4754 MIR4767 MIR4783 MIR4787 MIR4792 MIR4799 MIR564 MIR572 MIR596 MIR611 MIR636 MIR638 MIR648 MIR718 MIR760 MIR762 MIR9-2 MIR933 MIS18A MIS18BP1
